GO term: ubiquitin protein ligase binding
Species: Dictyostelium discoideum
Database: Gene Ontology annotations
Description: Binding to a ubiquitin protein ligase enzyme, any of the E3 proteins.
Identifier: GO:0031625
Synonyms: ubiquitin ligase binding
Parent terms: is a ubiquitin-like protein ligase binding
Aspect: molecular function
Evidence codes: IBA biological aspect of ancestor; IEA electronic annotation

Genes annotated directly: enables, IEA; IBA (5):
culA, culB, culC, culD, culE

Genes annotated directly: enables, IBA (7):
DDB_G0277075 DDB_G0272214 DDB_G0292428 DDB_G0272975 DDB_G0273643 DDB_G0273381 DDB_G0279425
